Organism: Schizosaccharomyces pombe
Source: Gene Ontology annotations
Aspect: biological process
Evidence codes: IEA electronic annotation; IGI genetic interaction

Genes annotated directly (2):
- cox18 (protein Cox18): involved in, IGI with UniProtKB:P53239 PMID:16911509
- sco1 (copper chaperone Sco1): involved in, IEA

Further genes annotated to more specific terms (22):
- cmc1 (cytochrome c oxidase assembly protein Cmc1)
- cmc2 (cytochrome c oxidase biogenesis protein cmc2)
- coa1 (cytochrome oxidase complex assembly protein coa1)
- coa2 (cytochrome C oxidase assembly factor Coa2)
- coa3 (Cytochrome c oxidase assembly factor Coa3)
- coa4
- coa5 (cytochrome c oxidase assembly protein Coa5)
- coa6 (cytochrome c oxidase subunit VIb related protein)
- cox1101 (rsm22-cox11 tandem protein cox1101)
- cox1102 (rsm22-cox11 tandem protein cox1102)
- cox14 (cytochrome c oxidase assembly protein Cox14)
- cox16 (cytochrome c oxidase assembly protein Cox16)
- cox17 (cytochrome C oxidase copper chaperone Cox17)
- cox19 (Cu chaperone)
- cox20
- min8 (protein Min8)
- mss51 (splicing suppressor Mss51)
- pet117 (Pet117 cytochrome c oxidase assemby protein)
- rcf1 (cytochrome c oxidase subunit Rcf1)
- rcf2 (cytochrome c oxidase subunit Rcf2)
- shy1 (cytochrome c oxidase assembly protein Shy1)
- SPOM_SPBP22H7.04 (uncharacterized protein)

GO term: respiratory chain complex IV assembly
The aggregation, arrangement and bonding together of a set of components to form respiratory chain complex IV (also known as cytochrome c oxidase), the terminal member of the respiratory chain of the mitochondrion and some aerobic bacteria. Cytochrome c oxidases are multi-subunit enzymes containing from 13 subunits in the mammalian mitochondrial form to 3-4 subunits in the bacterial forms.
Identifier: GO:0008535
Synonyms: cytochrome c oxidase complex assembly
Parent terms: is a cytochrome complex assembly
Child terms with annotated genes: mitochondrial respiratory chain complex IV assembly (24)
